Disease: Hydrops Fetalis
Species: Rattus norvegicus
Database: Rat Genome Database disease ontology annotations
Description: Abnormal accumulation of serous fluid in two or more fetal compartments, such as SKIN; PLEURA; PERICARDIUM; PLACENTA; PERITONEUM; AMNIOTIC FLUID. General fetal EDEMA may be of non-immunologic origin, or of immunologic origin as in the case of ERYTHROBLASTOSIS FETALIS.
Identifier: DOID:9008386
Synonyms: fetal edema; Fetal Hydrops; Idiopathic Hydrops Fetalis; NIHF
Parent terms: is a hemolytic disease of the fetus; is a alpha thalassemia; is a Edema
Child terms with annotated genes: central conducting lymphatic anomaly (2); dehydrated hereditary stomatocytosis 1 (1); Greenberg dysplasia (1); HYDROPS, LACTIC ACIDOSIS, AND SIDEROBLASTIC ANEMIA (1); Lymphatic Malformation 12 (1); Nuchal Bleb, Familial (17); Lymphatic Malformation 8 (1); Lymphatic Malformation 13 (1)
Evidence codes: ISO sequence orthology

Genes annotated directly (50):
- Aars2 (alanyl-tRNA synthetase 2, mitochondrial): ISO from ClinVar PMID:21549344
- Acta1 (actin, alpha 1, skeletal muscle): ISO from ClinVar PMID:25741868
- Adamts3 (ADAM metallopeptidase with thrombospondin type 1, motif 3): ISO from ClinVar PMID:30450763
- Alb (albumin): disease progression, ISO PMID:17195148
- Arid1a (AT-rich interaction domain 1A): ISO from ClinVar PMID:25741868
- Ccbe1 (collagen and calcium binding EGF domains 1): ISO from CTD PMID:19911200
- Cdan1 (codanin 1): ISO from ClinVar PMID:25741868
- Chrna1 (cholinergic receptor nicotinic alpha 1 subunit): ISO from ClinVar PMID:25741868
- Cln5 (CLN5 lysosomal BMP synthase): ISO from ClinVar PMID:18414213
- Ctsa (cathepsin A): ISO from ClinVar PMID:26036949
- Dhcr24 (24-dehydrocholesterol reductase): ISO from ClinVar PMID:25741868
- Dnah14 (dynein axonemal heavy chain 14): ISO from ClinVar PMID:26036949
- Ehbp1l1 (EH domain binding protein 1-like 1): ISO from ClinVar PMID:25741868
- Ephb4 (EPH receptor B4): ISO from ClinVar PMID:25741868
- Flt4 (Fms related receptor tyrosine kinase 4): ISO from ClinVar PMID:12960217
- Flvcr1 (FLVCR choline and heme transporter 1): ISO from ClinVar PMID:25741868
- Foxc2 (forkhead box C2): ISO from ClinVar PMID:25741868
- Foxp3 (forkhead box P3): ISO from ClinVar PMID:28492532
- Fzd6 (frizzled class receptor 6): ISO from ClinVar PMID:25741868
- Galnt14 (polypeptide N-acetylgalactosaminyltransferase 14): ISO from ClinVar PMID:25741868
- Gba1 (glucosylceramidase beta 1): ISO from ClinVar PMID:1487244
- Gldn (gliomedin): ISO from ClinVar PMID:25741868
- Gusb (glucuronidase, beta): ISO from ClinVar PMID:1779626
- Hba-a2 (hemoglobin alpha, adult chain 2): ISO from ClinVar PMID:20412082
- Hbb-b1 (hemoglobin, beta adult major chain): ISO from ClinVar PMID:1353069
- Hras (HRas proto-oncogene, GTPase): ISO from ClinVar PMID:12835555
- Lztr1 (leucine zipper like post translational regulator 1): ISO from ClinVar PMID:25741868
- Myo18a (myosin XVIIIa): ISO from ClinVar PMID:25741868
- Myom1 (myomesin 1): ISO from ClinVar PMID:25741868
- Myrf (myelin regulatory factor): ISO from ClinVar PMID:25741868
- Neb (nebulin): ISO from ClinVar PMID:25741868
- Notch2 (notch receptor 2): ISO from ClinVar PMID:25741868
- Nsd1 (nuclear receptor binding SET domain protein 1): ISO from ClinVar PMID:25741868
- Piezo1 (piezo-type mechanosensitive ion channel component 1): ISO from ClinVar PMID:25741868
- Prkar1a (protein kinase cAMP-dependent type I regulatory subunit alpha): ISO from ClinVar PMID:21651393
- Ptpn11 (protein tyrosine phosphatase, non-receptor type 11): ISO from ClinVar PMID:11992261
- Rapsn (receptor-associated protein of the synapse): ISO from ClinVar PMID:10449659
- Rit1 (Ras-like without CAAX 1): ISO from ClinVar PMID:23791108
- Rock2 (Rho-associated coiled-coil containing protein kinase 2): ISO from ClinVar PMID:25741868
- Ryr1 (ryanodine receptor 1): ISO from ClinVar PMID:17033962
- Ryr3 (ryanodine receptor 3): ISO from ClinVar PMID:25741868
- Sftpa1 (surfactant protein A1): ISO PMID:7590701
- Shoc2 (SHOC2 leucine-rich repeat scaffold protein): ISO from ClinVar PMID:22670144
- Slc12a1 (solute carrier family 12 member 1): ISO from ClinVar PMID:25741868
- Slc17a5 (solute carrier family 17 member 5): ISO from ClinVar PMID:25741868
- Slc26a3 (solute carrier family 26 member 3): ISO from ClinVar PMID:21394828
- Thsd1 (thrombospondin type 1 domain containing 1): ISO from ClinVar PMID:25741868
- Tk2 (thymidine kinase 2): ISO from ClinVar PMID:19736010
- Ubn1 (ubinuclein 1): ISO from ClinVar PMID:26036949
- Wdr44 (WD repeat domain 44): ISO from ClinVar PMID:25741868

Genes annotated directly: ISO from ClinVar (12):
Fen1, Smarcb1, Kif19, Mybphl, Neu1, Serpina11, Prpf19, Svopl, Arsl, Mocs3, Vps13d, Arid1b

Further genes annotated to more specific terms (16):
Ascc1, Calcrl, Cbl, Cdc42, Cftr, Col1a1, Lars2, Lbr, Mdfic, Mgat2, Nkx2-5, Pafah1b1, Sec23b, Sos1, Sufu, Trio
